Relations of Homo sapiens CHURC1-FNTB in curated interaction databases, through Pathway Commons

CHURC1-FNTB interacts with TOP3B (BioGRID) [PMID 35748872].